# SERPINC1

Organism: Homo sapiens
Source: Harmonizome dataset Pathway Commons Protein-Protein Interactions
Set type: interacting protein
Association: protein-protein associations from low-throughput or high-throughput protein-protein interaction data
Measurement: association by data aggregation

serpin peptidase inhibitor, clade C (antithrombin), member 1. The protein encoded by this gene is a plasma protease inhibitor and a member of the serpin superfamily. This protein inhibits thrombin as well as other activated serine proteases of the coagulation system, and it regulates the blood coagulation cascade. The protein includes two functional domains: the heparin binding-domain at the N-terminus of the mature protein, and the reactive site domain at the C-terminus. The inhibitory activity is enhanced by the presence of heparin. More than 120 mutations have been identified for this gene, many of which are known to cause antithrombin-III deficiency. [provided by RefSeq, Jul 2009] (NCBI Entrez Gene Database, 462)

Genes (27):
- HNF4A (hepatocyte nuclear factor 4 alpha)
- FGB (fibrinogen beta chain)
- F13A1 (coagulation factor XIII A chain)
- F8 (coagulation factor VIII)
- KLK6 (kallikrein related peptidase 6)
- KLK2 (kallikrein related peptidase 2)
- C1QBP (complement C1q binding protein)
- F5 (coagulation factor V)
- F11 (coagulation factor XI)
- F2 (coagulation factor II, thrombin)
- FGA (fibrinogen alpha chain)
- VWF (von Willebrand factor)
- F7 (coagulation factor VII)
- HNF1A (HNF1 homeobox A)
- PLCG1 (phospholipase C gamma 1)
- GP5 (glycoprotein V platelet)
- SDC2 (syndecan 2)
- FGG (fibrinogen gamma chain)
- VTN (vitronectin)
- GP1BB (glycoprotein Ib platelet subunit beta)
- GP9 (glycoprotein IX platelet)
- GP1BA (glycoprotein Ib platelet subunit alpha)
- F3 (coagulation factor III, tissue factor)
- F12 (coagulation factor XII)
- F13B (coagulation factor XIII B chain)
- PLG (plasminogen)
- F9 (coagulation factor IX)

Link: http://www.ncbi.nlm.nih.gov/gene/462
